Organism: Homo sapiens
Source: Harmonizome dataset DGIdb Drug Targets 2026
Set type: drug
Association: protein-drug associations by data aggregation and curation
Measurement: association by data aggregation

Genes (24):
VCAM1, GADD45A, UGT1A10, GSTM1, LEP, CCND1, XIAP, APOE, TRPM3, PPARG, SLC2A4, MYC, CXCL8, SLCO1B1, BDNF, PIK3CB, ALOX15B, PIK3CG, CYP2C9, CYP2C19, CYP1A2, CYP2D6, CYP3A4, NFE2L2

Set: TROGLITAZONE
Link: https://dgidb.org/results?searchType=drug&searchTerms=TROGLITAZONE
